Organism: Homo sapiens
Source: miEAA, miRPathDB GO Molecular function mature

microRNAs (5):
hsa-miR-106b-3p hsa-miR-29a-3p hsa-miR-29b-3p hsa-miR-29c-3p hsa-miR-589-5p

microRNA set: dioxygenase activity
